Organism: Homo sapiens
Source: miEAA, miRPathDB GO Biological process mature

microRNAs (90):
- hsa-let-7c-3p
- hsa-miR-1-3p
- hsa-miR-101-3p
- hsa-miR-103a-3p
- hsa-miR-10b-5p
- hsa-miR-1207-5p
- hsa-miR-124-3p
- hsa-miR-125b-1-3p
- hsa-miR-125b-5p
- hsa-miR-126-3p
- hsa-miR-127-3p
- hsa-miR-128-1-5p
- hsa-miR-128-2-5p
- hsa-miR-130a-3p
- hsa-miR-133a-3p
- hsa-miR-133b
- hsa-miR-135a-5p
- hsa-miR-138-5p
- hsa-miR-140-5p
- hsa-miR-141-3p
- hsa-miR-143-3p
- hsa-miR-144-3p
- hsa-miR-145-5p
- hsa-miR-146a-5p
- hsa-miR-148a-3p
- hsa-miR-152-3p
- hsa-miR-155-5p
- hsa-miR-15a-5p
- hsa-miR-15b-5p
- hsa-miR-181a-5p
- hsa-miR-182-5p
- hsa-miR-184
- hsa-miR-185-5p
- hsa-miR-18a-5p
- hsa-miR-195-5p
- hsa-miR-196a-5p
- hsa-miR-196b-5p
- hsa-miR-199a-5p
- hsa-miR-200a-3p
- hsa-miR-200a-5p
- hsa-miR-200b-3p
- hsa-miR-200b-5p
- hsa-miR-200c-3p
- hsa-miR-203a-3p
- hsa-miR-204-5p
- hsa-miR-205-5p
- hsa-miR-206
- hsa-miR-21-5p
- hsa-miR-214-3p
- hsa-miR-218-5p
- hsa-miR-219a-5p
- hsa-miR-22-3p
- hsa-miR-221-3p
- hsa-miR-223-3p
- hsa-miR-27a-3p
- hsa-miR-296-5p
- hsa-miR-29a-3p
- hsa-miR-29b-1-5p
- hsa-miR-29b-3p
- hsa-miR-29c-3p
- hsa-miR-31-5p
- hsa-miR-335-5p
- hsa-miR-339-3p
- hsa-miR-34a-5p
- hsa-miR-34c-5p
- hsa-miR-3618
- hsa-miR-378a-3p
- hsa-miR-424-5p
- hsa-miR-429
- hsa-miR-451a
- hsa-miR-452-5p
- hsa-miR-4691-5p
- hsa-miR-4763-3p
- hsa-miR-487b-3p
- hsa-miR-491-5p
- hsa-miR-494-3p
- hsa-miR-497-5p
- hsa-miR-5003-5p
- hsa-miR-503-5p
- hsa-miR-574-3p
- hsa-miR-630
- hsa-miR-6740-5p
- hsa-miR-6786-3p
- hsa-miR-6826-5p
- hsa-miR-744-5p
- hsa-miR-765
- hsa-miR-8089
- hsa-miR-9-3p
- hsa-miR-9-5p
- hsa-miR-96-5p

microRNA set: animal organ morphogenesis
